Organism: Mus musculus
Source: singleCellBase
Tissue: Skeletal muscle

Markers, PMID 31809738 (2):
Grem1 Lepr

Cell type: Bm-mscs, Skeletal muscle
Papers: Hic1 defines quiescent mesenchymal progenitor subpopulations with distinct functions and fates in skeletal muscle regeneration
